Organism: Mus musculus
Source: Alliance of Genome Resources disease annotations
Evidence codes: IEA electronic annotation

Associated genes (1):
- Wfs1 (wolframin ER transmembrane glycoprotein): implicated via orthology, IEA based on WFS1 (Hsa)

Disease: autosomal dominant Wolfram syndrome
A Wolfram syndrome that is characterized by congenital progressive hearing impairment, diabetes mellitus, and optic atrophy and that has material basis in autosomal dominant inheritance of a heterozygous mutation in the WFS1 gene on chromosome 4p16.
Identifier: DOID:0080584
Synonyms: progressive hearing loss with optic atrophy and/or impaired glucose regulation; WFSL; Wolfram-like disorder; WOLFRAM-LIKE SYNDROME; Wolfram-like syndrome, autosomal dominant
Parent terms: is a autosomal dominant disease; is a Wolfram syndrome
